# MP_RIGHT_SIDED_ISOMERISM

Organism: Mus musculus
Source: MSigDB 2026.2.Mm, Mammalian Phenotype Ontology

anomaly in the asymmetry of the visceral paired organs (e.g. lungs) such that organs on the left and right side have the morphology normally seen on the right side of the body; this may also be associated with absence of the spleen

Members (29):
Dnah5, Invs, Anks6, Nek8, Psme4, Nkx2-5, Pitx2, Nat8f5, Acvr2b, Mmp21, Cfc1, Cers1, Atmin, Foxj1, Pkd1l1, Nodal, Foxh1, Dnah11, Dnaaf4, Megf8, Zic3, Pierce1, Tbc1d32, Pkd2, Ccdc39,
Cited2, Mosmo, Ciroz, Zic2

Exact source: MP:0000508
